Organism: Homo sapiens
Source: miEAA, miRPathDB GO Biological process mature

microRNAs (7):
- hsa-miR-9-5p
- hsa-miR-199b-5p
- hsa-miR-6132
- hsa-miR-451a
- hsa-miR-199a-5p
- hsa-miR-140-5p
- hsa-miR-6836-5p

microRNA set: metanephric nephron development
